response to sterol (GO:0036314)
Drosophila melanogaster, FlyEnrichr library GO Biological Process 2018

Set type: genes annotated to a Gene Ontology biological process

Genes (19):
Nup98-96, usp, br, Kr-h1, trr, hfw, Trl, Eip75B, Trf2, rig, ftz-f1, swi2, ash2, EcR, CTCF, DopEcR, su(Hw), Ptp52F, ph-p
